microRNA set: OSCAR
Species: Homo sapiens
Database: miEAA, miRTarBase mature

microRNAs (37):
- hsa-miR-6724-5p
- hsa-miR-497-5p
- hsa-miR-296-5p
- hsa-miR-6860
- hsa-miR-186-3p
- hsa-miR-345-3p
- hsa-miR-195-5p
- hsa-miR-508-5p
- hsa-miR-4680-5p
- hsa-miR-2278
- hsa-miR-15b-5p
- hsa-miR-6828-5p
- hsa-miR-424-5p
- hsa-miR-4524a-5p
- hsa-miR-3187-5p
- hsa-miR-6838-5p
- hsa-miR-4732-5p
- hsa-miR-15a-5p
- hsa-miR-16-5p
- hsa-miR-612
- hsa-miR-503-5p
- hsa-miR-646
- hsa-miR-7976
- hsa-miR-5701
- hsa-miR-5189-5p
- hsa-miR-1285-3p
- hsa-miR-6773-5p
- hsa-miR-374b-3p
- hsa-miR-378g
- hsa-miR-451b
- hsa-miR-4524b-5p
- hsa-miR-4539
- hsa-miR-4486
- hsa-miR-6736-3p
- hsa-miR-6775-3p
- hsa-miR-1291
- hsa-miR-6832-5p
